Organism: Drosophila melanogaster
Source: Alliance of Genome Resources curated wild-type expression

Genes expressed here (1):
- fru (fruitless): (adult stage, in situ reporter) PMID:18786359

Structure: adult fruitless aIP-c (male) neuron
Adult male fruitless neuron that develops from neuroblast BLAv1 (VLPl&d1) (Ito et al., 2013; Yu et al., 2013). There are approximately 30 of these cells per hemisphere, with somas forming two clusters close to the ventrolateral protocerebrum (Kimura et al., 2008; Cachero et al., 2010; Yu et al., 2010).
Identifier: FBbt:00110587
Synonyms: male aIP-c neuron
Parent terms: is a adult fruitless aIP-c neuron; part of male organism
